# mitotic spindle assembly checkpoint signaling

Organism: Drosophila melanogaster
Source: Gene Ontology annotations
Aspect: biological process
Evidence codes: IBA biological aspect of ancestor; IDA direct assay; IEA electronic annotation; IMP mutant phenotype; ISS sequence or structural similarity; TAS traceable author statement

A mitotic cell cycle checkpoint that delays mitotic sister chromatid separation and consequently the mitotic metaphase/anaphase transition until the spindle is correctly assembled and chromosomes are attached to the spindle. Spindle assembly checkpoint signaling begins with the activated Mph family kinase, and results in the inhibition of the Anaphase Promoting Complex and its activator Sleepy/Cdc20 by the mitotic checkpoint complex (MCC).

Genes annotated directly (12):
- mad2 (mad2): involved in, IDA PMID:15075237; IMP PMID:17182852; IDA PMID:31913420; IBA
- BubR1 (Bub1-related kinase): involved in, IMP PMID:10402457; IDA PMID:15075237; IMP PMID:16162651; IMP PMID:19951912; 2 more
- Bub1 (Bub1 kinase): involved in, IDA PMID:15075237; IEA; IBA
- Bub3 (Bub3): involved in, IDA PMID:15075237; IBA
- Chro (Chromator): involved in, IMP PMID:19632217
- Zw10 (Zeste-white 10): involved in, IMP PMID:11146659; IBA
- Mgtor (Megator): involved in, IMP PMID:19273613
- rod (rough deal): involved in, IMP PMID:11146659; IBA
- Mps1 (Monopolar spindle 1): involved in, IMP PMID:15556864; IDA PMID:31913420; IBA
- Zwilch (zwilch): involved in, IMP PMID:12686595; ISS; IBA
- Spindly (spindly): involved in, TAS PMID:19468067
- Mad1 (Mitotic arrest-deficient 1): involved in, IMP PMID:16105886; IMP PMID:21511728; IDA PMID:31913420; IEA; 1 more

Shown not to apply (1):
- dmt (dalmatian): involved in, IMP PMID:21111234

Identifier: GO:0007094
Synonyms: mitotic cell cycle spindle assembly checkpoint; mitotic checkpoint; mitotic spindle assembly checkpoint; mitotic spindle assembly checkpoint signalling; signal transduction involved in mitotic cell cycle spindle assembly checkpoint; signal transduction involved in mitotic spindle assembly checkpoint
Parent terms: is a negative regulation of mitotic metaphase/anaphase transition; is a spindle assembly checkpoint signaling; is a mitotic spindle checkpoint signaling
